Organism: Drosophila melanogaster
Source: FlyEnrichr library GO Biological Process GeneRIF
Set type: genes linked to the term through PubMed papers that mention both

Genes (15):
- trpl (transient receptor potential-like)
- Vha100-1 (Vacuolar H[+] ATPase 100kD subunit 1)
- Pka-C1 (Protein kinase, cAMP-dependent, catalytic subunit 1)
- Syx1A (Syntaxin 1A)
- smo (smoothened)
- Ret (Ret oncogene)
- Lgr3 (Leucine-rich repeat-containing G protein-coupled receptor 3)
- Axn (Axin)
- Ilp8 (Insulin-like peptide 8)
- hpo (hippo)
- Wnt5 (Wnt oncogene analog 5)
- sd (scalloped)
- Adgf-A (Adenosine deaminase-related growth factor A)
- hh (hedgehog)
- Pvr (PDGF- and VEGF-receptor related)

Gene list: adenosine receptor signaling pathway (GO:0001973)
